GO term: proteasome regulatory particle assembly
Species: Candida albicans SC5314
Database: Gene Ontology annotations
Description: The aggregation, arrangement and bonding together of a mature, active proteasome regulatory particle complex.
Identifier: GO:0070682
Synonyms: proteasome regulatory complex assembly
Parent terms: is a proteasome assembly
Aspect: biological process
Evidence codes: IBA biological aspect of ancestor

Genes annotated directly (1):
- CAALFM_C111150WA (uncharacterized protein): involved in, IBA
